AVA
Caenorhabditis elegans, WormBase anatomy annotations

Neuron class of two interneurons with cell bodies situated in the lateral ganglia adjacent to the neuropile of the nerve ring.

Identifier: WBbt:0005842
Parent terms: is a command interneuron
Child terms with annotated genes: AVAR (371); AVAL (515)
Further genes annotated only to more specific terms: 386

Genes expressed here (2):
- rig-3 (Neuronal immunoglobulin domain-containing protein rig-3): enriched, WBPaper00037950; WBPaper00050990; WBPaper00061651
- nmr-2 (Ionotropic glutamate receptor C-terminal domain-containing protein;PBPe domain-containing protein): enriched, WBPaper00037950; WBPaper00050990; WBPaper00061651

Genes expressed here: enriched, WBPaper00037950 (502):
aak-1, abcf-1, acc-1, acin-1, acr-3, acsd-1, ada-2, add-1, agr-1, akap-17A, aly-1, aman-2, apn-1, atl-1, B0001.4, B0212.3, B0286.1, B0336.12, B0391.10, B0464.6, B0511.11, bath-10, best-18, blos-1, btbz-2,
bud-13, C04E7.3, C05C10.2, C05G5.3, C06E1.7, C07D10.6, C08F11.7, C09E7.4, C09E7.6, C09E7.7, C14A11.5, C15C8.5, C16A11.3, C16C2.4, C16D9.3, C17E4.11, C18C4.7, C23H4.6, C26C6.6, C27D8.2, C27D8.3, C28H8.3, C29E4.13, C33D9.5, C33D9.8,
C33G3.6, C34F11.5, C35B8.3, C38D9.2, C44H4.8, C45B11.6, C50B6.3, C50B8.4, C50F2.2, C52B9.8, C53C7.5, C53D6.6, C55A1.11, C55A6.1, C55C3.6, C55C3.7, cah-2, cank-26, cas-2, cat-1, cccp-1, ccdc-149, ccdc-55, cdc-5L, cdk-11.1,
cdkl-1, ceh-22, ceh-86, ceh-9, chd-1, che-10, chtb-2, cids-1, cir-1, cku-80, cla-1, clc-32, clec-212, clip-1, clk-2, com-1, cpr-1, cpsf-2, crn-3, ctr-9, cul-6, cus-2, cwf-19L2, cwn-2, cyh-1,
cyn-4, cyn-8, D1037.1, D2096.10, D2096.5, dcaf-1, ddx-23, ddx-46, ddx-52, dnj-11, dnj-17, dnj-22, dpy-27, drh-3, dyc-1, E02C12.11, E02C12.12, E02H9.9, eat-3, eco-1, eea-1, EGAP1.1, eri-6, eri-7, eri-9,
evl-14, F07F6.2, F09B9.5, F10E9.5, F10G7.9, F12A10.8, F13H10.5, F14F9.3, F15D4.5, F15D4.6, F19B10.4, F20D6.2, F21D5.5, F22D6.9, F23C8.1, F23C8.8, F25E5.16, F25E5.5, F25E5.8, F25H2.12, F27B3.7, F28C1.1, F28F8.7, F29D10.1, F34H10.4,
F35C5.1, F35H12.1, F36D4.1, F37H8.2, F40F8.11, F41H10.4, F44E2.3, F44F1.4, F44F4.3, F44G4.1, F45F2.9, F46F11.1, F46F11.8, F48A9.2, F52G3.1, F53A2.9, F53B7.4, F53F8.6, F53G12.8, F54C9.9, F54D8.6, F55A12.5, F55F8.2, F58B3.4, F58H7.5,
F59A6.2, F59B2.8, fax-1, fbxa-115, fbxa-141, fbxa-142, fbxa-144, fbxa-19, fbxa-221, fbxa-36, fbxa-43, fbxa-58, fbxa-67, fbxa-80, fbxa-90, fbxa-98, fbxb-56, fbxb-85, fbxb-87, fcp-1, fkb-3, frg-1, fsn-1, gadr-6, gbb-1,
gbh-2, gcc-1, gcc-2, gcy-18, gcy-19, gkow-1, glb-23, gldi-11, glna-3, glr-4, golg-2, golg-4, golg-5, gon-4, gpa-14, gpch-1, grl-13, gst-15, gtf-2F1, gtf-2H1, gtf-2H4, H06I04.3, hgrs-1, him-1, him-8,
hsr-9, hzl-1, idpp-6, iffb-1, ift-81, ints-11, ints-4, ints-6, inx-19, ipla-5, irld-67, jhdm-1, K04C1.3, K04F10.3, K05C4.8, K05C4.9, K06H7.2, K06H7.7, K07A12.1, K07A12.5, K07C5.3, K07E3.2, K07F5.14, K08A2.2, K09A11.1,
klp-4, lad-2, let-19, let-504, let-716, lgc-52, lig-4, lin-49, lmp-2, lpd-3, lron-13, M01G12.14, M01G12.9, M02E1.1, M04C7.3, M57.1, madf-11, mcm-3AP, mdt-30, mel-28, met-1, mfap-1, mgl-1, mix-1, mog-3,
mog-5, mog-7, molo-1, mpz-1, mrp-6, mtr-4, mys-4, ndc-80, nhr-141, nhr-154, nhr-232, nhr-47, nlp-17, nlp-62, nlp-82, nlp-89, nmy-2, noca-2, nol-16, nol-53, npp-15, npp-21, npp-26, nssp-51, nst-1,
oct-1, pafo-1, pals-17, pde-12, pgp-7, pgp-8, pha-1, picd-1, pkc-2, plc-1, pmlr-1, pnn-1, pot-1, pqn-92, prp-17, prp-18, prp-3, prp-40, prpf-4, psme-4, puf-12, pxn-1, qui-1, R01E6.5, R04A9.3,
R04F11.3, R05C11.2, R05D3.12, R07E5.5, R08D7.5, R10E11.5, R11G1.1, R12B2.2, R12C12.7, R12C12.8, rabi-1, rabn-5, rabx-5, rad-50, rad-54.L2, ran-2, rbd-1, rbm-25, rbm-34, rbmx-2, rbpl-1, rcq-5, rde-1, rde-4, rfp-1,
rgs-1, ric-3, rpb-2, rrf-2, rsr-2, rtcb-1, sacy-1, sahd-1, sap-140, sbds-1, sco-1, sdc-2, sde-2, sdz-10, set-2, set-3, sgo-1, sike-1, sin-3, sluh-7, smc-5, smc-6, smg-1, smrd-1, sna-2,
snpc-3.3, snt-1, snu-23, snu-66, snx-13, spe-9, spt-16, srab-24, srfb-1, srlf-7, srp-8, srt-63, sst-20, stg-1, stg-2, str-253, sut-2, syf-1, syp-5, szy-5, T04A8.13, T04H1.5, T05B11.7, T05H10.1, T08B2.11,
T11G6.5, T15B7.1, T16H12.3, T21B10.3, T21E3.2, T22C1.6, T22C8.3, T23G7.3, T25B9.8, T27F6.10, T28C6.7, taf-1, taf-8, tag-267, tag-342, tag-344, tag-65, tag-72, tbc-18, tbcd-1, tcer-1, tdc-1, tgs-1, thoc-2, tofu-1,
trt-1, trxr-2, try-12, try-13, try-5, ttc-4, ttr-54, twk-40, ubc-23, ubr-4, ubr-5, ulp-1, unc-104, unc-36, unc-38, unc-41, unc-77, unc-79, uri-1, usp-48, uvs-1, vab-8, vms-1, W03H9.2, W04G5.7,
W05E10.5, W05H12.1, W06E11.1, W07A12.8, W09C3.3, wbp-4, xnp-1, xpg-1, Y105C5A.17, Y106G6G.4, Y113G7B.14, Y116A8A.4, Y116A8A.6, Y119C1B.10, Y17D7B.2, Y17G7B.18, Y17G7B.22, Y32H12A.8, Y34F4.3, Y37H2A.13, Y39A3A.3, Y45F3A.1, Y45G5AM.7, Y48G1C.6, Y49F6B.2,
Y49G5A.1, Y50E8A.10, Y51H4A.1, Y52B11A.10, Y55F3BR.10, Y57A10A.5, Y61A9LA.10, Y62H9A.13, Y64G10A.2, Y66D12A.10, Y71H2B.8, Y73C8C.4, Y7A5A.5, Y82E9BL.12, ZC239.14, zfyv-19, ZK1055.6, ZK1248.15, ZK177.3, ZK265.7, ZK484.6, ZK632.2, ZK721.4, ZK792.5, ZK809.5,
ZK945.4, znf-598

Genes expressed here: enriched, WBPaper00037950; WBPaper00050990 (13):
smc-3 klc-1 F31B12.3 acr-12 glr-5 F52H2.1 nca-2 dop-5 Y106G6G.2 C24D10.5 F53A2.3 npr-35 elo-8

Genes expressed here: enriched, WBPaper00037950; WBPaper00061651 (13):
- acr-15 (Acetylcholine receptor subunit alpha-type acr-15)
- asp-9 (Peptidase A1 domain-containing protein)
- C23H3.9 (Lactamase_B domain-containing protein;MBL fold metallo-hydrolase;Metallo-beta-lactamase domain-containing protein)
- frpr-5 (G-protein coupled receptors family 1 profile domain-containing protein;G_PROTEIN_RECEP_F1_2 domain-containing protein)
- glr-1 (Glutamate receptor 1)
- glr-2 (Glutamate receptor 2)
- K02F2.5 (Conserved secreted protein)
- lgc-47 (Ligand-gated ion channel 50)
- nlp-21 (Neuropeptide-Like Protein)
- sol-1 (Suppressor of lurcher protein 1)
- tkr-3 (G-protein coupled receptors family 1 profile domain-containing protein)
- unc-80 (Protein unc-80)
- zig-8 (Zwei Ig domain protein zig-8)

Genes expressed here: enriched, WBPaper00050990 (255):
acc-4, acdh-13, ahr-1, arrd-16, B0348.2, bath-30, BE10.1, C01G10.14, C01G5.4, C06A12.3, C06G4.4, C07G3.10, C09G1.4, C10C6.7, C12D5.4, C24A11.1, C32E8.12, C36H8.1, C37H5.13, C39F7.1, C41H7.2, C45G9.12, C45H4.14, C46A5.6, C47E8.3,
C56A3.8, cdh-1, ceh-17, ceh-24, ceh-6, cfz-2, chtl-1, cku-70, clc-7, cpb-1, cylc-2, cyp-13A8, cyp-14A1, D1081.4, dbd-15, ddn-2, del-1, dmsr-3, dmsr-6, dop-2, dyf-5, ecps-1, efn-4, EGAP5.1, egl-36,
eipr-1, elli-1, elmd-1, enri-2, enu-3.2, enu-3.4, enu-3.5, enu-3.6, erh-2, F08B4.8, F08C6.5, F08G12.1, F09E5.9, F10G7.10, F16B3.3, F17A9.4, F19C7.4, F21A3.2, F23C8.3, F27C1.4, F28H6.4, F36D1.12, F36D1.9, F36H12.4, F40D4.13,
F41E6.1, F41G3.10, F43G9.21, F45E1.2, F45G2.7, F46C3.7, F47B3.4, F47F2.1, F49B2.7, F52D10.4, F52F10.2, F54B3.4, F54F7.3, F59A7.2, F59A7.5, fnci-1, frpr-14, frpr-18, frpr-21, gbb-2, glb-19, glb-22, glb-29, glb-6, glb-7,
glc-3, gly-12, gpr-158, gst-9, H04M03.12, hmg-20, hot-8, hst-3.2, immp-1, ins-11, ins-13, inx-22, ipp-5, irld-14, K01A6.4, K07A1.13, K07H8.5, K09G1.2, K10C2.12, K11H12.9, kqt-1, ksr-1, kvs-1, lgc-46, lgc-53,
lin-8, lsm-4, M04C7.4, M04G7.1, M05B5.7, M05D6.8, madd-3, mbtr-1, mcm-2, mina-1, mppa-1, msp-65, nep-11, nlp-56, nlp-70, nlr-1, npr-23, npr-29, npr-32, npr-4, nspa-4, nspa-6, nspa-7, nspc-1, nspc-2,
nspc-3, nspc-4, nspd-3, nssp-29, nssp-39, nssp-46, nssp-80, ntr-2, pdk-1, pept-3, pll-1, pph-6, prhg-1, prom-1, ptr-12, R07B7.2, R09E10.13, R10D12.6, R10E9.2, R12B2.3, R12G8.1, R148.5, rab-11.2, rab-37, rde-10,
rig-5, rpi-2, scd-2, ser-4, set-19, sfxn-2, slcf-2, slo-1, snpc-1.2, spe-15, spg-7, sphr-1, spp-26, sro-1, srp-2, srt-7, sto-6, sulp-1, sydn-1, T02E1.6, T05A10.6, T10D4.6, T13F3.8, T23F2.2, T23G11.1,
T26E3.10, T28H10.1, taf-7.2, tbx-34, tfg-1, tmem-132, tmem-39, tofu-6, tpp-2, trp-2, ttr-7, twk-16, twk-39, ubc-17, ugt-29, W02D9.7, wshc-4, xpd-1, Y111B2A.2, Y113G7C.1, Y14H12B.2, Y22D7AL.7, Y23H5A.2, Y32G9B.1, Y37F4.1,
Y39F10C.1, Y43F8B.28, Y46D2A.1, Y47D3A.34, Y47G6A.3, Y49A10A.2, Y49F6B.8, Y51B9A.7, Y52B11A.11, Y53F4A.2, Y54F10AM.11, Y54G11A.14, Y54G11A.3, Y54G2A.16, Y57A10C.9, Y62H9A.3, Y73B3A.4, Y73B6BL.288, Y73F4A.1, Y76B12C.9, Y87G2A.20, Y9D1A.1, ZC412.5, zfr-1, zig-4,
ZK1098.9, ZK721.3, ZK909.6, ZK994.6, zyg-1

Genes expressed here: enriched, WBPaper00050990; WBPaper00061651 (5):
arrd-26, twk-17, lgc-39, tig-2, T01C1.4

Genes expressed here: enriched, WBPaper00061651 (92):
gst-16, ctc-1, eat-6, act-4, zig-5, flp-16, kcc-2, clh-2, snt-4, hsp-16.41, tpan-1, W02C12.2, lntl-1, cex-1, MTCE.33, hpo-28, unc-3, znf-474, acs-1, Y41C4A.17, C08G9.1, F32B4.5, hot-5, twk-26, flp-18,
sbt-1, ahcy-1, hsp-16.2, dlc-2, nlp-15, lin-11, gpd-2, F44E5.4, K06A4.2, aldo-1, hic-1, Y34B4A.10, glb-18, M01H9.3, unc-115, glb-10, lec-2, nssp-87, acp-6, smu-1, sax-7, hsp-70, nlp-47, unc-54, pgal-1,
nlp-57, abts-1, F09G8.5, tba-1, tent-5, unc-42, ZC247.1, ZK622.5, sup-1, mnr-1, frm-1, acr-16, gst-5, cmk-1, kin-1, lec-4, zyx-1, tbx-2, his-37, ugt-50, K03A1.4, egl-30, oig-5, Y43F8B.2, gst-40,
F52A8.1, egl-3, mec-12, magi-1, tbb-2, sem-4, F44E5.5, hsp-16.11, ncs-2, lst-4, egl-21, rpy-1, nssp-60, txt-13, F07H5.4, acr-9, msa-1
